Structure: M.dla
Species: Caenorhabditis elegans
Database: Alliance of Genome Resources curated wild-type expression
Description: post-embryonic cell of pedigree M.dla
Identifier: WBbt:0007162
Parent terms: is a post-embryonic cell

Genes expressed here (3):
- hlh-8 (Twist-related protein): (Nematoda Life Stage, immunohistochemistry) PMID:9716413; (Nematoda Life Stage, in situ reporter) PMID:9716413
- mls-2 (Homeobox protein mls-2): (Nematoda Life Stage, immunohistochemistry) PMID:16107479
- fozi-1 (Formin-homology and zinc finger domains protein 1): (Nematoda Life Stage, immunohistochemistry) PMID:17138663
